Organism: Homo sapiens
Source: HGNC gene groups

Members (4):
A2M, A2ML1, PZP, PZP2P

Gene group: Alpha-2-macroglobulin family
References: PMID:7693397, PMID:35037393, PMID:35641520.
Identifier: HGNC group 2148
Parent terms: subgroup of C3 and PZP like, alpha-2-macroglobulin domain containing (CPAMD)
